Organism: Homo sapiens
Source: miEAA, miRPathDB GO Biological process mature

microRNAs (1):
- hsa-miR-22-3p

microRNA set: positive regulation of protein tyrosine kinase activity
